Organism: Dictyostelium discoideum
Source: Gene Ontology annotations
Aspect: molecular function
Evidence codes: IBA biological aspect of ancestor; IDA direct assay; IKR key residues; IPI physical interaction; ISS sequence or structural similarity; TAS traceable author statement

Genes annotated directly (15):
- rpl19 (S60 ribosomal protein L19): enables, IDA PMID:1744106
- thyB (calmodulin-binding protein): enables, IPI with calA PMID:15883042
- H1 (calmodulin-binding protein): enables, TAS PMID:17897809
- numA (calmodulin-binding protein): enables, IPI with calA PMID:11919178; IPI with calA PMID:15896312
- myoA (class I myosin): enables, IDA PMID:21671662
- rgaA (IQGAP-related protein): enables, IBA; ISS PMID:17897809
- cadA (calcium-dependent cell adhesion molecule-1): enables, IPI with calA PMID:23441816; IBA
- myoE (class I myosin): enables, IDA PMID:21671662
- cmbB (FNIP repeat-containing protein): enables, IDA PMID:16777069
- pgkA (calmodulin-binding protein): enables, IDA PMID:15363631; IPI with calA PMID:15363631; IBA
- pakB (PAKA subfamily protein kinase): enables, IPI with calA PMID:9774403
- dwwA (WW domain-containing protein): enables, IDA PMID:14595117; IPI with calA PMID:14595117
- vwkA (Alpha kinase family protein): enables, IDA PMID:15728726; IPI with calA PMID:15728726
- cdk5 (CDK family protein kinase): enables, IPI with calA (occurs in cytoplasm) PMID:23063531
- canA (CaM-dependent protein phosphatase, catalytic subunit): enables, IDA PMID:8681950; IPI with calA PMID:8681950; IBA

Genes annotated directly: enables, IBA (7):
cad2, cad3, DDB_G0269864, DDB_G0279831, DDB_G0289033, fhkA, gapA

Shown not to apply (1):
- mlkA (CAM kinase): enables, IKR PMID:1651931

GO term: calmodulin binding
Binding to calmodulin, a calcium-binding protein with many roles, both in the calcium-bound and calcium-free states.
Identifier: GO:0005516
Parent terms: is a protein binding
